GO term: positive regulation of G2/M transition of mitotic cell cycle
Species: Aspergillus nidulans FGSC A4
Database: Gene Ontology annotations
Description: Any signaling pathway that activates or increases the activity of a cell cycle cyclin-dependent protein kinase to modulate the switch from G2 phase to M phase of the mitotic cell cycle.
Identifier: GO:0010971
Synonyms: positive regulation of mitotic entry
Parent terms: is a regulation of G2/M transition of mitotic cell cycle; is a positive regulation of mitotic cell cycle phase transition; is a positive regulation of cell cycle G2/M phase transition
Regulates: positively regulates G2/M transition of mitotic cell cycle
Aspect: biological process
Evidence codes: IBA biological aspect of ancestor; IEA electronic annotation

Genes annotated directly (2):
- nimT (tyrosine protein phosphatase nimT): involved in, IBA
- ANIA_04169 (putative telomere silencing protein Zds1): involved in, IBA

Genes annotated directly: involved in, IEA (4):
ANIA_01545, ANIA_05815, ANIA_08751, pbsA
